Gene list: PMC3500769-srep00875-s3.xls-AP1-Time 4 JUN
Species: Homo sapiens
Database: Enrichr library Rummagene transcription factors
Study: PMC3500769
Set type: gene sets mined from supplementary tables of open-access papers
Resource: https://rummagene.com/

Genes (225):
JDP2, SLCO4A1, MON1B, BCL9, DMXL2, B3GALT2, HMCN1, PAPPA2, FOXA1, TRIM9, MDGA2, OR9K2, ZMYND8, VAPB, AMPD1, MRGPRX2, PICALM, SLC27A2, PTPRT, CHEK2, CEP128, KRT81, ZNF217, PCK1, HRNR,
AVPR1A, FBXO3, MRC2, SPATA17, SIKE1, RIPOR3, LRRC42, RGS5, SLC25A24, NTNG1, TSHZ2, FBXO33, ONECUT1, FANK1, GINS2, STX16, NID1, NEK7, CBLN4, PPP1R12B, ZFP64, PCF11, ANKRD11, SKA2, RTEL1,
HIPK1, RAD51C, BCL2L1, RRP15, EMSY, USP32, TUBD1, ENSA, KCTD3, PCBP3, DENND2C, ITPK1, WDR72, ARFGEF2, HYDIN, SLC22A15, CDC27, DKK3, EYA2, AP4B1, CAMK1D, ETS2, SYT6, HEATR6, NGF,
INTS2, DOK5, KCND3, HAO1, NCOA3, FUT8, SYT17, PREX1, KRT9, ATP1A1, NCKAP1L, CD5L, SYCP1, CFL2, TCHHL1, PLA2G4A, BCAS3, PPM1D, LPIN3, PRPF40B, TSHB, CHCT1, KCNJ18, MRGPRX3, CA4,
BCAS2, TRIM33, BCAS1, PFDN4, HDC, NPEPL1, NHLH2, CA10, ATP4A, SULF2, TBX4, EML1, USPL1, MSRB1, ITGA10, MC3R, KCNH5, HTR2A, SOAT2, CTCFL, GPATCH2, TBX2, MED13, BMAL1, CTSZ,
NRXN3, ZBP1, TMTC2, FRMD6, RPS6KB1, OLFML3, VAV3, PPM1E, L3MBTL4, FANCA, TGFB2, FBXO31, PTPN22, KCNJ12, XPR1, PDE4DIP, TEX2, ESD, NPC2, RAB22A, CSDE1, CHD6, SPPL2A, ATG2B, PARD6B,
BRIP1, CASQ2, SMG8, KIF16B, KIAA0040, PRKCH, RSBN1, ADCY9, APPBP2, RBM38, CYP24A1, PECAM1, AP4E1, BTG2, GNAS, VAC14, DEFB123, BMP7, GSTZ1, VANGL1, MAF, EFCAB3, PLCG1, TEX14, VMP1,
ATP8B4, TTLL5, NRAS, S100A11, CD160, TNR, GPC5, USP6, PRMT6, MAB21L3, TRIM37, GPHN, MSRB3, TMEM121, PRKAB2, CD1D, PPP1R12A, PPFIA2, STX6, USP14, CACNA1E, TIPE3, REG4, RAE1, SPO11,
MYO5A, PMEPA1, TSEN15, AVPR1B, USH1C, CIITA, PDIK1L, MIPOL1, PLCG2, SEC22B, TSPAN2, DCLRE1B, CD44, RAB13, FGF7, NFASC, PARN, NKX2-3, TTC7B, KIAA0513, PAK5, NAP1L1, KCNK2, TBK1, ZNF880
